Set: neuron fate determination (GO:0048664)
Species: Drosophila melanogaster
Database: FlyEnrichr library GO Biological Process GeneRIF Predicted zscore
Set type: genes predicted for the term from their co-expression with genes already linked to it

Genes (94):
grh, Nrg, ed, trn, CtBP, eyg, gukh, rst, ewg, heph, emc, Inx2, mid, Fas3, Nrx-IV, Psi, Acn, EcR, wde, stan, elav, comm, Inx3, N, Eph,
nmo, Antp, pzg, Tollo, fz2, hth, Dlish, salm, AGO1, Sxl, brat, Cirl, Dll, noc, esn, TBPH, Toll-6, rump, tara, ab, Cip4, Delta, shg, kn, B-H1,
en, PlexB, wg, HnRNP-K, exd, grn, pod1, ec, hh, pon, bou, Sema2b, ft, bowl, robo2, mirr, Doc2, sinu, SoxN, tup, E(spl)mgamma-HLH, S, 18w, hid, dally,
fz, ogre, hbs, Toll-7, Wnt5, nkd, CBP, tkv, spdo, fj, jing, gogo, numb, E(spl)m7-HLH, Gli, Cap-H2, ci, pk, drl
